Pathway: M-CSF
Species: Rattus norvegicus
Database: Institute of Bioinformatics, Enrichment Map gene sets
Note: members projected from human orthologs

Genes (26):
Mitf Inpp5d Tfe3 Grb2 Casp8 Vim Stat5b Ptk2b Ptk2 Ptpn11 Inppl1 Stat3 Pstpip2 Fadd Csf1r Prkcd Shc1 Ets2 Akt1 Cbl Grap2 Pik3r1 Csf1 Stat5a Dnm1
Ripk1
